H3K36me3 CD4+ CD25- Th Primary Cells
Homo sapiens, Enrichr library Epigenomics Roadmap HM ChIP-seq

Set type: genes marked by a histone modification in a cell type, from ChIP-seq
Resource: http://www.roadmapepigenomics.org/

Genes (59):
- ITPRIP (inositol 1,4,5-trisphosphate receptor interacting protein)
- MIR497 (microRNA 497)
- MIR3064 (microRNA 3064)
- ZNF595 (zinc finger protein 595)
- ZNF718 (zinc finger protein 718)
- ZNF732 (zinc finger protein 732)
- ZNF728 (zinc finger protein 728)
- SNORA64 (small nucleolar RNA, H/ACA box 64)
- MIR221 (microRNA 221)
- MIR146A (microRNA 146a)
- MIR671 (microRNA 671)
- MGAT2 (alpha-1,6-mannosyl-glycoprotein 2-beta-N-acetylglucosaminyltransferase)
- CUZD1 (CUB and zona pellucida like domains 1)
- MIR23B (microRNA 23b)
- IL18R1 (interleukin 18 receptor 1)
- ZNF726 (zinc finger protein 726)
- ZNF117 (zinc finger protein 117)
- MIR101-1 (microRNA 101-1)
- ZNF708 (zinc finger protein 708)
- MIR339 (microRNA 339)
- MIR26B (microRNA 26b)
- ZNF490 (zinc finger protein 490)
- MIR106B (microRNA 106b)
- TNFSF13 (TNF superfamily member 13)
- OR10AD1 (olfactory receptor family 10 subfamily AD member 1)
- MIR103A2 (microRNA 103a-2)
- LIME1 (Lck interacting transmembrane adaptor 1)
- MIR103A1 (microRNA 103a-1)
- MIR195 (microRNA 195)
- CSGALNACT1 (chondroitin sulfate N-acetylgalactosaminyltransferase 1)
- MIR27B (microRNA 27b)
- RPL36A (ribosomal protein L36a)
- SLC13A3 (solute carrier family 13 member 3)
- ELMO3 (engulfment and cell motility 3)
- MIR30E (microRNA 30e)
- DQX1 (DEAQ-box RNA dependent ATPase 1)
- MPP7 (MAGUK p55 scaffold protein 7)
- ZNF90 (zinc finger protein 90)
- CNTRL (centriolin)
- MGAT5 (alpha-1,6-mannosylglycoprotein 6-beta-N-acetylglucosaminyltransferase)
- MDP1 (magnesium dependent phosphatase 1)
- JMJD8 (jumonji domain containing 8)
- ZNF716 (zinc finger protein 716)
- MIR186 (microRNA 186)
- LAT (linker for activation of T cells)
- MVP (major vault protein)
- POLR2C (RNA polymerase II subunit C)
- TSSK4 (testis specific serine kinase 4)
- PLEKHG4 (pleckstrin homology and RhoGEF domain containing G4)
- TSTD1 (thiosulfate sulfurtransferase like domain containing 1)
- AKNA (AT-hook transcription factor)
- SLC6A16 (solute carrier family 6 member 16)
- PECAM1 (platelet and endothelial cell adhesion molecule 1)
- SEC31B (SEC31 homolog B, COPII component)
- MIR877 (microRNA 877)
- PRKD3 (protein kinase D3)
- ZMAT2 (zinc finger matrin-type 2)
- USP21 (ubiquitin specific peptidase 21)
- RPL36AL (ribosomal protein L36a like)
